Organism: Homo sapiens
Source: Probes & Drugs

Targets (5):
- GRM7 (glutamate metabotropic receptor 7): cellular pActivity 4.98
- GRM8 (glutamate metabotropic receptor 8): cellular pActivity 5.72
- GRM2 (glutamate metabotropic receptor 2): cellular pActivity 7.52
- GRM6 (glutamate metabotropic receptor 6): cellular pActivity 5.48
- GRM3 (glutamate metabotropic receptor 3): cellular pActivity 7.34

Compound: PMID25435285-Compound-15
